# positive regulation of mast cell chemotaxis

Organism: Sus scrofa
Source: Gene Ontology annotations
Aspect: biological process
Evidence codes: IBA biological aspect of ancestor; IEA electronic annotation

Any process that increases the rate, frequency or extent of mast cell chemotaxis. Mast cell chemotaxis is the movement of a mast cell in response to an external stimulus.

Genes annotated directly (5):
- PGF (placental growth factor): involved in, IBA
- VEGFA (vascular endothelial growth factor A): involved in, IBA
- VEGFB (vascular endothelial growth factor B): involved in, IBA
- VEGFC (vascular endothelial growth factor C): involved in, IBA; IEA
- VEGFD (vascular endothelial growth factor D): involved in, IBA; IEA

Identifier: GO:0060754
Parent terms: is a positive regulation of leukocyte chemotaxis; is a regulation of mast cell chemotaxis
Regulates: positively regulates mast cell chemotaxis
